negative regulation of skeletal muscle tissue development
Xenopus tropicalis, Gene Ontology annotations

Any process that stops, prevents, or reduces the frequency, rate or extent of skeletal muscle tissue development.

Identifier: GO:0048642
Synonyms: down regulation of skeletal muscle development; down-regulation of skeletal muscle development; downregulation of skeletal muscle development
Parent terms: is a negative regulation of striated muscle tissue development; is a regulation of skeletal muscle tissue development
Regulates: negatively regulates skeletal muscle tissue development
Aspect: biological process
Evidence codes: ISS sequence or structural similarity

Genes annotated directly (1):
- hes4 (hes family bHLH transcription factor 4): acts upstream of or within, ISS
